GO term: phospholipase C-activating tachykinin receptor signaling pathway
Species: Rattus norvegicus
Database: Gene Ontology annotations
Description: A phospholipase C-activating receptor G protein-coupled receptor signaling pathway initiated by tachykinin binding to its receptor on the surface of a target cell, and ending with the regulation of a downstream cellular process, e.g. transcription.
Identifier: GO:0007209
Parent terms: is a phospholipase C-activating G protein-coupled receptor signaling pathway; is a tachykinin receptor signaling pathway
Aspect: biological process
Evidence codes: IDA direct assay; IEA electronic annotation; ISO sequence orthology

Genes annotated directly (6):
- Tacr3 (tachykinin receptor 3): involved in, IDA PMID:1370820; IEA; ISO
- Gnaq (G protein subunit alpha q): involved in, IEA; ISO
- Tac1 (tachykinin, precursor 1): involved in, IDA PMID:1370820; ISO
- Tac3 (tachykinin precursor 3): involved in, IDA PMID:1370820; ISO
- Tacr2 (tachykinin receptor 2): involved in, IDA PMID:1370820
- Tacr1 (tachykinin receptor 1): involved in, IDA PMID:1370820; IEA; ISO
